Compound: PODOFILOX
Species: Homo sapiens
Database: DGIdb

Targets (23):
- PAX8 (paired box 8): DTC
- TUBA1B (tubulin alpha 1b): DTC
- AR (androgen receptor): DTC
- NR0B1 (nuclear receptor subfamily 0 group B member 1): DTC
- TUBB1 (tubulin beta 1 class VI): DTC
- TUBA3C (tubulin alpha 3c): DTC
- CYP3A4 (cytochrome P450 family 3 subfamily A member 4): DTC
- TUBB2A (tubulin beta 2A class IIa): DTC
- TUBA1C (tubulin alpha 1c): DTC
- TUBB6 (tubulin beta 6 class V): DTC
- TUBB3 (tubulin beta 3 class III): DTC
- TUBB8 (tubulin beta 8 class VIII): DTC
- TUBB2B (tubulin beta 2B class IIb): DTC
- TOP2A (DNA topoisomerase II alpha): TEND, TTD, TdgClinicalTrial
- TUBB4B (tubulin beta 4B class IVb): DTC
- GMNN (geminin DNA replication inhibitor): DTC
- IGF1R (insulin like growth factor 1 receptor): inhibitor; ChEMBL, GuideToPharmacology, TTD
- TUBA4A (tubulin alpha 4a): DTC
- TUBB4A (tubulin beta 4A class IVa): DTC
- TUBA1A (tubulin alpha 1a): DTC
- TUBB (tubulin beta class I): DTC
- TUBA3D (tubulin alpha 3d): DTC
- TUBA3E (tubulin alpha 3e): DTC
